Organism: Homo sapiens
Source: miEAA, miRPathDB GO Biological process mature

microRNAs (2):
- hsa-miR-6132
- hsa-miR-6836-5p

microRNA set: regulation of acetyl-CoA biosynthetic process from pyruvate
